Organism: Rattus norvegicus
Source: miEAA, KEGG mature

microRNAs (10):
rno-miR-1-3p, rno-miR-181a-5p, rno-miR-200a-3p, rno-miR-29a-3p, rno-miR-30a-5p, rno-miR-30b-5p, rno-miR-30c-5p, rno-miR-34a-5p, rno-miR-378a-3p, rno-miR-499-5p

microRNA set: Basal cell carcinoma
